Organism: Homo sapiens
Source: GeneSigDB
Tissue: Lung
Study organism: Human
Platform: affy_U133Plus2
Source paper: PMID 20421987, TableS41

Genes (404):
ABCA13, ABCC1, ABCC3, ABCC5, ABCC6P2, AC009336.24, AC133561.1, AC140481.1, ACSL5, ADAM28, ADCY1, ADGRG6, ADH7, ADM, AGR2, AGR3, AKT3, ALDH3A1, ALDH3B1, ALOX5AP, AMOTL2, ANXA8, AQP3, ARHGAP44, ARTN,
ASXL3, ATP11A, ATP11B, ATP1B3, AURKA, B3GALNT1, BARD1, BCL11A, BCL2L15, BHMT2, BICD2, BLMH, BMAL2, BUB1, BUB1B, C18orf54, C1orf116, C1orf210, CACNA1A, CALML3, CAPN8, CAPNS2, CAPRIN1, CARD6, CBFA2T2,
CBLN2, CBR3, CBX2, CCDC68, CCDC77, CD109, CD1A, CD55, CDCA3, CDH2, CDS1, CEBPG, CENPF, CENPV, CFAP251, CFB, CGN, CHD7, CHGB, CKAP2L, CLCA2, CLDN1, CLDN3, CLIC3, COBL,
COL2A1, COL4A5, COL4A6, COL7A1, CPD, CPM, CRACD, CRMP1, CST6, CSTA, CXCL17, CYB5R2, DACH1, DAPL1, DDAH1, DENND2C, DHCR24, DIPK2A, DLG1, DLL3, DLX5, DLX6, DMRT2, DNAH5, DNAJC15,
DNALI1, DOCK5, DPY19L2P2, DPYSL5, DRC8, DSC2, DSC3, DST, DTNA, EIF5A2, ELAVL1, ELAVL3, ELAVL4, ELOVL2, ENPP4, ENPP5, ERBB2, ERBB3, ESRRG, EVA1C, F2RL1, FAM110B, FAM13A, FANCL, FGA,
FGB, FGFBP1, FJX1, FMO5, FOLR1, FOXA1, FOXD1, FOXE1, FOXJ1, FRMD4B, FRMD5, FRMD6, FSD1, FZD5, GBP6, GCHFR, GDAP1, GEN1, GJB2, GJB5, GJB6, GKAP1, GLCCI1, GNAZ, GNG4,
GOLM1, GOLT1A, GPNMB, GPR87, GPRC5A, GRAMD2A, GRHL3, H2AC8, HES2, HOXC10, HOXC9, HPGD, HPN, HSD17B11, HSPD1, ICA1, ID4, IGF2BP2, IGFL1, IL20RB, INPP4B, INSM1, IRF6, ITGA3, ITGB8,
JAG1, JUP, KCNE3, KCNH2, KCNK5, KCNN4, KIF14, KIF1A, KIZ, KLF5, KLHL13, KRT13, KRT14, KRT15, KRT16, KRT18, KRT19, KRT6A, KRT6B, KRT7, LACTB2, LAMB3, LCN2, LGSN, LIFR,
LIMA1, LIMCH1, LIN28B, LINC01503, LMO7, LONRF3, LPCAT1, LRP6, LYLDT1, LYPD3, MACC1, MAL2, MALL, MAOA, MAST4, METTL8, MEX3A, MEX3B, MGLL, MIR205, MIR9-2, MLPH, MMP16, MPPED2, MR1,
MRPS25, MSLN, MST1R, MTMR11, MUC1, MYEF2, MYO5C, MYOF, NCAPD2, NDE1, NDN, NECTIN2, NECTIN4, NEK2, NETO2, NKX2-1, NOSTRIN, NPTX2, NRARP, NREP, NRTN, NRXN1, NTN4, NTRK2, NUF2,
OCLN, ORC6, PAFAH1B3, PBLD, PDE11A, PERP, PGAP4, PGF, PIGR, PIGX, PIMREG, PIR, PKP1, PLAAT3, PLAC8, PLLP, PLS1, PON2, PON3, PPARG, PPL, PPM1E, PPP1R14C, PPP1R14D, PRKX,
PRL, PROX1, PRR15L, PSAT1, PTER, PTGES, PTGFRN, PTPRZ1, RAB17, RAB25, RAB27B, RAB38, RAD51AP1, RBM20, RBPMS, RGS7, RHOU, RNF135, RNF217, RORC, RP11-122A3.2, RP11-169K16.9, RP11-1L12.3, RP11-392P7.8, RP11-443P15.2,
RP11-446H18.3, RP11-48O20.4, RP11-551L14.1, RP11-896J10.2, RPS21, RUMY3, S100A10, S100A11, S100A14, S100A16, S100A2, S100A6, S100P, S1PR5, SACK1C, SACK1D, SBNO1, SCN2A, SDC4, SDHAP3, SENP5, SERPINB1, SERPINB13, SERPINB2, SERPINB3,
SFN, SFTA2, SGMS2, SGPP2, SH3GL2, SKP2, SLC16A1, SLC1A4, SLC26A9, SLC2A1, SLC41A2, SLC44A4, SLC4A4, SLC60A1, SLC6A14, SLC6A8, SLFN5, SMAGP, SMPDL3B, SNAI2, SOX11, SOX15, SPDEF, SPRR1A, SPRR1B,
SPRR2A, SPRR2B, SPRR3, ST18, STC2, STEAP4, STMN1, STON2, SUCLG2, SYNE4, SYTL1, TACSTD2, TAS2R14, TBC1D32, TBL1XR1, TENM2, TET1, TFAP2A, TFPI2, TGM2, TJP3, TMC5, TMEFF1, TMEM108, TMEM125,
TMEM40, TMPRSS11D, TNFSF13, TOP2A, TP53TG3B, TP63, TPRG1, TPX2, TRA2B, TRIM29, TTLL4, TUB, TWIST1, U4, UBE2C, UBE2QL1, ULBP2, UPP1, VASH2, VPS8, VSNL1, WDR72, WNK3, XKRX, YEATS2,
ZNF667, ZNF750, ZNF804A, ZWINT

Signature: Lung_Hou10_518genes
Table S4. NSCLC histology signature (long)
